# endonuclease activity

Organism: Candidozyma auris
Source: Gene Ontology annotations
Aspect: molecular function
Evidence codes: IEA electronic annotation

Catalysis of the cleavage of ester linkages within nucleic acids by creating internal breaks.

Genes annotated directly: enables, IEA (5):
- CJI97_004884
- B9J08_001355
- CJI97_004316
- CJI97_005494
- B9J08_004253

Further genes annotated to more specific terms (28):
- CJI97_001011
- CJI97_001861
- B9J08_004039
- CJI97_005144
- CJI97_003030
- B9J08_003488
- B9J08_003740
- B9J08_003749
- CJI97_003580
- CJI97_004414
- CJI97_001224
- B9J08_001295
- B9J08_004351
- B9J08_001380
- CJI97_003823
- B9J08_005060
- B9J08_002890
- CJI97_002535
- CJI97_003985
- B9J08_005496
- CJI97_001703
- CJI97_002214
- CJI97_004716
- B9J08_001607
- CJI97_003568
- B9J08_001675
- B9J08_004636
- CJI97_005578

Identifier: GO:0004519
Parent terms: is a nuclease activity
Child terms with annotated genes: DNA endonuclease activity (10); RNA endonuclease activity (19)
